chr17 81125276 81133308
Homo sapiens, miEAA, miRBase Cluster precursor

microRNAs (4):
hsa-mir-1250, hsa-mir-3065, hsa-mir-338, hsa-mir-657
